Organism: Rattus norvegicus
Source: Alliance of Genome Resources disease annotations
Evidence codes: IEA electronic annotation

Associated genes (1):
- Pik3r1 (phosphoinositide-3-kinase regulatory subunit 1): implicated via orthology, IEA based on PIK3R1 (Hsa)

Disease: immunodeficiency 36
A combined T cell and B cell immunodeficiency characterized by infantile or childhood onset of recurrent bacterial respiratory tract infections, lymphoproliferation, variable antibody deficiency (sometimes with hyper IgM), chronic viral infection (EBV, CMV), and autoimmunity that has material basis in heterozygous mutation in the PIK3R1 gene on chromosome 5q13.
Identifier: DOID:0111949
Synonyms: activated phosphoinositide 3-kinase delta syndrome 2; activated PI3K-delta syndrome 2; APDS2; IMD36; immunodeficiency-36 with lymphoproliferation
Parent terms: is a autosomal dominant disease; is a combined T cell and B cell immunodeficiency
